Organism: Homo sapiens
Source: Enrichr library PFOCR Pathways 2023
Set type: genes read from a pathway figure of a published paper
Resource: https://pfocr.wikipathways.org/

Genes (15):
- IL2 (interleukin 2)
- IRF9 (interferon regulatory factor 9)
- MAVS (mitochondrial antiviral signaling protein)
- MYD88 (MYD88 innate immune signal transduction adaptor)
- NPL (N-acetylneuraminate pyruvate lyase)
- SARS1 (seryl-tRNA synthetase 1)
- STAT1 (signal transducer and activator of transcription 1)
- STAT2 (signal transducer and activator of transcription 2)
- STAT3 (signal transducer and activator of transcription 3)
- TANK (TRAF family member associated NFKB activator)
- TLR3 (toll like receptor 3)
- TLR7 (toll like receptor 7)
- TRAF3 (TNF receptor associated factor 3)
- TRAF6 (TNF receptor associated factor 6)
- TYK2 (tyrosine kinase 2)

Set: PMC8066579 F4
Study: PMC8066579
